# viral life cycle

Organism: Canis lupus familiaris
Source: Gene Ontology annotations
Aspect: biological process
Evidence codes: IEA electronic annotation

A set of processes which all viruses follow to ensure survival; includes attachment and entry of the virus particle, decoding of genome information, translation of viral mRNA by host ribosomes, genome replication, and assembly and release of viral particles containing the genome.

Genes annotated directly (2):
- PCSK5 (proprotein convertase subtilisin/kexin type 5): involved in, IEA
- FURIN (furin, paired basic amino acid cleaving enzyme): involved in, IEA

Further genes annotated to more specific terms (70):
VCP NECTIN2 VPS4A SLAMF1 NECTIN1 DAG1 XPR1 PIKFYVE A0A8I3S6W5 SLC3A2 CLDN1 VPS37B AVPR1B CHMP3 A0A8I3MZQ2 NECTIN4 RAB1A GAS6 CHMP1A CLEC4G SIVA1 LOC119866232 ITGAV CHMP2A MYH9
NPC1 PVR SMPD1 MVB12A JPT2 TBC1D20 VLDLR CHMP4A ACE2 TMPRSS2 NECTIN3 CLDN9 CHMP2B DDB1 HAVCR1 CHMP7 CLEC5A PC LRP4 APOE LRP1 SIGLEC1 LOC119866208 ZNF639 AVP
TPCN1 LRRC15 LRSAM1 MVB12B USP6NL ARL8B CD4 BICD1 CLDN6 LOC111093726 CHMP4C GRK2 SLC7A1 PLSCR1 VPS37C CAV1 TSG101 TPCN2 ILF3 AGTR1

Identifier: GO:0019058
Parent terms: is a viral process
Child terms with annotated genes: virion attachment to host cell (6); virion assembly (23); virus maturation (2); viral release from host cell (13); viral genome replication (3); symbiont entry into host cell (40); intracellular transport of virus (1)
